# early phagosome (GO:0032009)

Organism: Rattus norvegicus
Source: miEAA, GO Annotations indirect mature

microRNAs (1):
rno-miR-542-3p
